Phenotype: decreased DNA double-strand break formation at mating-type locus
Species: Schizosaccharomyces pombe
Database: PomBase single-locus phenotype annotations
Description: A DNA recombination phenotype observed in the vegetative growth phase of the life cycle in which DNA double-strand break formation occurs to a lower extent than normal during gene conversion at the mating-type locus.
Identifier: FYPO:0003352
Synonyms: decreased DNA double-strand break formation at mating-type locus during gene conversion; decreased DNA double-strand break formation at mating-type locus during vegetative growth; decreased DNA double-strand break formation during gene conversion at mating-type locus; decreased DSB formation at mat1; decreased DSB formation at mating-type locus; decreased DSB formation proximal to mat1
Parent terms: is a abnormal DNA recombination during vegetative growth

Genes whose perturbation gives this phenotype (30):
- pof3 (F-box protein Pof3): pof3delta (deletion, gel electrophoresis) PMID:29852001
- swi1 (replication fork protection complex subunit Swi1): swi1- (unknown, Not assayed or wild type, gel electrophoresis) PMID:6587363
- swi2 (DNA recombination mediator Swi2): swi2delta (deletion, gel electrophoresis) PMID:29852001
- raf1 (CLRC ubiquitin ligase complex WD repeat subunit Raf1/Dos1): raf1delta (deletion, gel electrophoresis) PMID:29852001
- rik1 (CLRC ubiquitin ligase complex WD repeat protein Rik1): rik1delta (deletion, gel electrophoresis) PMID:29852001
- clr2 (SHREC complex subunit Clr2): clr2delta (deletion, gel electrophoresis) PMID:29852001
- cut9 (anaphase-promoting complex TPR lobe subcomplex subunit Cut9/Apc6): cut9-665 (amino_acid_mutation, Not assayed or wild type, Other) PMID:19117951
- pxd1 (protein Pdx1): pxd1delta (deletion, gel electrophoresis) PMID:29852001
- brl2 (histone H2B-K119 ubiquitin ligase complex (HULC) subunit, ubiquitin-protein ligase E3 Brl2): brl2delta (deletion, gel electrophoresis) PMID:29852001
- cut4 (anaphase-promoting complex platform subcomplex scaffold subunit Apc1): cut4-553 (unknown, Not assayed or wild type, Other) PMID:19117951
- swi3 (replication fork protection complex subunit Swi3): swi3- (unknown, Not assayed or wild type, gel electrophoresis) PMID:6587363; swi3delta (deletion, gel electrophoresis) PMID:29852001
- msh3 (DNA mismatch repair protein): msh3delta (deletion, gel electrophoresis) PMID:29852001
- spf1 (Set1C PHD finger subunit Spf1): spf1delta (deletion, gel electrophoresis) PMID:29852001
- ckb1 (CK2 family regulatory subunit Ckb1): ckb1delta (deletion, gel electrophoresis) PMID:29852001
- cbp1 (ARS-binding protein Cbp1): cbp1delta (deletion, gel electrophoresis) PMID:29852001
- swd2 (Set1C complex subunit Swd2.1): swd2delta (deletion, gel electrophoresis) PMID:29852001
- rtf1 (RNA polymerase I termination factor Rtf1): rtf1-W405G (amino_acid_mutation, Not assayed or wild type, gel electrophoresis) PMID:18723894
- pol1 (DNA-directed DNA polymerase alpha catalytic subunit POL1): swi7-1 (amino_acid_mutation, Not assayed or wild type, gel electrophoresis) PMID:6587363
- sir2 (histone deacetylase, Sirtuin family, NAD-dependent Sir2): sir2delta (deletion, gel electrophoresis) PMID:29852001
- swi6 (heterochromatin (HP1) family chromodomain protein Swi6): swi6delta (deletion, gel electrophoresis) PMID:29852001
- rad57 (DNA recombination mediator, RecA family ATPase Rad57/Rhp57): rad57delta (deletion, gel electrophoresis) PMID:29852001
- rtf2 (DNA replication termination factor Rtf2): rtf2-1 (partial_amino_acid_deletion, Not assayed or wild type, gel electrophoresis) PMID:19416828
- elp6 (elongator complex subunit Elp6): elp6delta (deletion, gel electrophoresis) PMID:29852001
- clr3 (class 2 histone deacetylase Clr3): clr3delta (deletion, gel electrophoresis) PMID:29852001
- rad16 (DNA repair endonuclease XPF): rad16delta (deletion, gel electrophoresis) PMID:29852001
- swd1 (Set1C complex subunit Swd1): swd1delta (deletion, gel electrophoresis) PMID:29852001
- clr4 (histone lysine H3-K9 methyltransferase (Suv39) Clr4): clr4delta (deletion, gel electrophoresis) PMID:29852001
- cdc23 (MCM-associated protein Mcm10): cdc23-M36 (amino_acid_mutation, Not assayed or wild type, Electrophoretic mobility shift assay data) PMID:30759238; cdc23-M30 (nucleotide_mutation, Not assayed or wild type, Electrophoretic mobility shift assay data) PMID:30759238; cdc23-1E2 (amino_acid_mutation, Not assayed or wild type, Electrophoretic mobility shift assay data) PMID:30759238
- msh2 (DNA mismatch repair protein): msh2delta (deletion, gel electrophoresis) PMID:29852001
- clr1 (SHREC complex intermodule linker subunit Clr1): clr1delta (deletion, gel electrophoresis) PMID:29852001
